Organism: Homo sapiens
Source: Probes & Drugs

Targets (5):
- ALDH1A1 (aldehyde dehydrogenase 1 family member A1): biochemical pActivity 4.35
- HPGD (15-hydroxyprostaglandin dehydrogenase): biochemical pActivity 4.75
- MIF (macrophage migration inhibitory factor): biochemical pActivity 4.19
- PHKA2 (phosphorylase kinase regulatory subunit alpha 2): biochemical pActivity 5.3
- SKA: biochemical pActivity 5.22

Compound: PD218648
